# Lake Et al.Science.Ex1 Brain Human

Organism: Homo sapiens
Source: Enrichr library CellMarker 2024
Set type: marker genes of a cell type
Resource: http://bio-bigdata.hrbmu.edu.cn/CellMarker/

Genes (13):
- CDH9 (cadherin 9)
- GNAL (G protein subunit alpha L)
- GPR83 (G protein-coupled receptor 83)
- GREB1L (GREB1 like retinoic acid receptor coactivator)
- HPCAL1 (hippocalcin like 1)
- JAG1 (jagged canonical Notch ligand 1)
- LAMP5 (lysosome associated membrane protein 5)
- MDGA1 (MAM domain containing glycosylphosphatidylinositol anchor 1)
- MN1 (MN1 proto-oncogene, transcriptional regulator)
- NECAB2 (N-terminal EF-hand calcium binding protein 2)
- PCDH8 (protocadherin 8)
- PDGFD (platelet derived growth factor D)
- SERPINE2 (serpin family E member 2)
